Organism: Bos taurus
Source: Gene Ontology annotations
Aspect: molecular function
Evidence codes: IBA biological aspect of ancestor; IEA electronic annotation; ISS sequence or structural similarity

Genes annotated directly (1):
- ATIC: enables, IEA; ISS; IBA

GO term: IMP cyclohydrolase activity
Catalysis of the reaction: IMP + H2O = 5-formamido-1-(5-phosphoribosyl)imidazole-4-carboxamide.
Identifier: GO:0003937
Parent terms: is a cyclohydrolase activity
